Organism: Sus scrofa
Source: miEAA, miRBase Seed family mature

microRNAs (1):
- ssc-miR-10390

microRNA set: UACUACU
